Organism: Mus musculus
Source: Mouse Genome Informatics, Mammalian Phenotype annotations of single-gene genotypes

Genes whose perturbation gives this phenotype (1):
- Apo: Apo/Apo<+>

Phenotype: pupil opacity
milky or cloudy appearance of the central circular aperture of the iris through which light rays normally enter the eye
Identifier: MP:0001318
Parent terms: is a abnormal pupil morphology
